Organism: Mus musculus
Source: Mouse Genome Informatics, Mammalian Phenotype annotations of single-gene genotypes

Genes whose perturbation gives this phenotype (2):
- Fas (Fas cell surface death receptor): Fas<lpr>/Fas<lpr>
- Ikzf3 (IKAROS family zinc finger 3): Ikzf3<tm1Kge>/Ikzf3<tm1Kge> PMID:12574333

Further genes annotated to more specific terms (4):
Cfh C1qtnf6 Ccl3 Ccr1

Phenotype: abnormal type III hypersensitivity reaction
anomaly in the tissue injury mediated by immune complexes; generally involves immune complexes formed in the blood via Abs encountering circulating Ag-Ab complexes then deposit in tissues (especially blood vessels and glomeruli), induce complement activation, and result in tissue injury
Identifier: MP:0002533
Synonyms: immune complex mediated hypersensitivity
Parent terms: is a abnormal hypersensitivity reaction; is a abnormal adaptive immunity; is a abnormal acute inflammation
Child terms with annotated genes: decreased susceptibility to type III hypersensitivity reaction (2); increased susceptibility to type III hypersensitivity reaction (3)
